Set: Notch receptor processing (GO:0007220)
Species: Danio rerio
Database: FishEnrichr library GO Biological Process GeneRIF Predicted zscore
Set type: genes predicted for the term from their co-expression with genes already linked to it

Genes (62):
odad3, ttll3, mthfd1b, pmela, mitfa, gsdf, aspm, kif17, cfap53, kcnn1b, drc4, elavl2, pdcd2, nme2b.1, tmem67, celf1, dmrt1, ttk, piwil2, hars, ddx27, psen2, ddx4, rpl5a, eif3ha,
iars1, gtpbp3, nusap1, cnpy1, tlr5a, kif11, ift88, slc45a2, ofd1, mtor, daw1, slc24a5, ncln, wee1, ift56, ehd1b, dnaaf4, rab11a, atp6v0ca, cetn4, aldh1a2, ift54, foxj1a, cdkl1, ruvbl2,
cdk1, sycp1, slc2a10, dzip1l, ahi1, cep72, cdc25b, tspan36, cct2, cdc14aa, cenpw, gja4
